Organism: Caenorhabditis elegans
Source: Alliance of Genome Resources disease annotations
Evidence codes: IEA electronic annotation

Associated genes (7):
- gar-3 (Muscarinic acetylcholine receptor gar-3): implicated via orthology, IEA based on CHRM3 (Hsa)
- let-756 (Protein let-756): marker via orthology, IEA based on Fgf2 (Rno)
- rgs-10 (Regulator of G-protein signaling rgs-10): marker via orthology, IEA based on Rgs2 (Rno), Rgs4 (Rno)
- rgs-11 (Regulator of G-protein signaling rgs-11): marker via orthology, IEA based on Rgs2 (Rno), Rgs4 (Rno)
- rgs-7 (C2 domain-containing protein;RGS domain-containing protein;Regulator of G-protein signaling rgs-7): marker via orthology, IEA based on Rgs2 (Rno), Rgs4 (Rno)
- unc-17 (Vesicular acetylcholine transporter unc-17): marker via orthology, IEA based on Slc18a3 (Rno)
- wah-1 (Pyr_redox_2 domain-containing protein): implicated via orthology, IEA based on Aifm1 (Rno)

Further genes annotated to more specific terms (210):
let-60 cah-3 sek-6 F32H5.1 dbl-1 cyp-34A6 sma-6 mre-11 cyp-35B1 cyp-23A1 cyp-33C3 daf-1 msh-6 egl-15 trpa-1 cyp-33C11 cdc-25.4 ubc-9 xdh-1 daf-2 egl-38 cyp-35B2 ver-3 gad-3 W01A11.1
pmk-2 ifc-1 rbr-2 gst-10 gst-1 cpr-3 tph-1 let-23 cyp-33C8 gsr-1 cyp-33C12 cyp-36A1 cpr-9 plk-1 cpr-6 smf-2 trt-1 jmjd-3.2 ctl-1 Y45G12C.3 dach-1 hxk-3 hmp-2 ver-1 cah-6
dop-4 smf-3 bir-2 enol-1 hxk-2 ced-3 ftt-2 cyp-34A8 cyp-34A2 zmp-5 dapk-1 cyp-33C7 ser-5 cyp-33D3 air-2 skpo-1 cyp-35A1 cdc-25.2 let-363 cpr-4 cyd-1 mes-2 cyp-29A4 cyp-33D1 cdc-25.3
srp-8 ocr-4 cah-5 msh-2 pmk-1 cav-1 cdk-1 cyp-33C1 ZK892.4 cdk-4 pax-2 mkk-4 hmp-1 skpo-2 cpr-5 tsp-6 cyp-33C5 smf-1 jmjd-2 akt-1 sod-3 W07B8.4 cyp-35A5 cpr-8 ser-1
cyp-35D1 sod-1 cpr-2 ssu-1 cyp-33E1 cye-1 timp-1 cyp-33C6 sftb-1 sem-2 mlt-7 sta-1 rsf-1 tsp-8 gst-25 R02F2.1 C18E9.7 osm-9 sax-3 ctl-3 hsp-1 zmp-6 rnt-1 atgp-2 ndk-1
sma-4 akt-2 rho-1 let-805 rsp-3 cec-1 chkr-2 ocr-1 cyp-35C1 cav-2 cyp-33A1 ver-4 cyp-34A7 daf-18 ced-9 F15E6.6 rnr-2 cyp-33B1 Y46B2A.3 F56A4.4 top-2 srp-2 F56A4.3 mif-1 hif-1
cyp-33E2 vhl-1 pkc-2 lip-1 cyp-35A4 ctl-2 ras-1 cyp-33C4 aph-2 par-5 C24A3.4 cyp-35A3 F42C5.9 cki-2 K03B8.6 C45B11.6 cki-1 tsp-5 cri-2 F59F5.3 mthf-1 cpr-1 ost-1 bir-1 cyp-33C9
tyms-1 atgp-1 metr-1 sod-2 rlbp-1 phb-1 cyp-34A1 cyp-33C2 xpd-1 sex-1 cnp-2 cyp-35A2 sod-5 agt-1 cyp-35B3 chk-2 cyp-34A9 gst-23 C36B7.2 gst-41 mlh-1 plk-3 brc-1 Y82E9BR.3 exo-3
cyp-34A5 hxk-1 ifc-2 utx-1 cyp-34A10 unc-38 pms-2 plk-2 tkr-2 cdc-25.1

Disease: bladder disease
A urinary system disease that is located in the bladder.
Identifier: DOID:365
Synonyms: bladder diseases; urinary bladder disease; urinary bladder diseases
Parent terms: is a urinary system disease
Child terms with annotated genes: overactive bladder syndrome (4); urinary schistosomiasis (1); bladder neck obstruction (8); cystitis (25); female stress incontinence (3); Urinary Bladder Neoplasm (176); cystinuria (2); vesicoureteral reflux (11)
